15466718-Table5
Homo sapiens, Harmonizome dataset GeneSigDB Published Gene Signatures

Study: PMID:15466718
Link: http://genesigdb.org/genesigdb/signaturedetail.jsp?signatureId=15466718-Table5
Set type: PubMedID
Association: gene-PubMedID associations by PubMedID of publication reporting gene signature
Measurement: association by data aggregation

Genes (16):
- WFS1 (wolframin ER transmembrane glycoprotein)
- EOMES (eomesodermin)
- COL7A1 (collagen type VII alpha 1 chain)
- PLAT (plasminogen activator, tissue type)
- IGFBP6 (insulin like growth factor binding protein 6)
- FOXG1 (forkhead box G1)
- WNT11 (Wnt family member 11)
- CLU (clusterin)
- SYTL4 (synaptotagmin like 4)
- EGFR (epidermal growth factor receptor)
- FAM107B (family with sequence similarity 107 member B)
- FZD4 (frizzled class receptor 4)
- NID1 (nidogen 1)
- IGFBP3 (insulin like growth factor binding protein 3)
- ST3GAL1 (ST3 beta-galactoside alpha-2,3-sialyltransferase 1)
- DCX (doublecortin)
